# 15374961-Table2

Organism: Homo sapiens
Source: Harmonizome dataset GeneSigDB Published Gene Signatures
Set type: PubMedID
Association: gene-PubMedID associations by PubMedID of publication reporting gene signature
Measurement: association by data aggregation

Genes (44):
AURKB, BIRC5, BMP2, CALCRL, CDK1, CDKN3, CENPF, COL6A3, CRTAC1, CSDC2, DCN, DLL3, EDNRB, FN1, HDAC4, HEY2, IGFBP2, IGFBP4, IGFBP6, INS-IGF2, ITPKA, LAMB1, LGALS3, LIF, LOX,
MAL2, MCM2, MET, MGP, MMP9, MSTN, NTRK2, PACSIN1, PTTG1, RGS4, S100A4, SNCA, SNCB, SYT1, SYT5, THBS1, TOP2A, VEGFA, VSNL1

Study: PMID:15374961
Link: http://genesigdb.org/genesigdb/signaturedetail.jsp?signatureId=15374961-Table2
